cellular response to sterol (GO:0036315)
Mus musculus, miEAA, GO Annotations indirect mature

microRNAs (5):
mmu-miR-155-5p, mmu-miR-17-5p, mmu-miR-29a-3p, mmu-miR-29b-3p, mmu-miR-29c-3p
